immunodeficiency 24
Rattus norvegicus, Rat Genome Database disease ontology annotations

A severe combined immunodeficiency characterized by impaired proliferation of activated T and B cells in response to antigen receptor-mediated activation that has material basis in homozygous or compound heterozygous mutation in the CTPS1 gene on chromosome 1p34.2.

Identifier: DOID:0111938
Synonyms: COMBINED IMMUNODEFICIENCY DUE TO CTPS1 DEFICIENCY; CTPS1-RELATED CONDITION; IMD24; SCID due to CTPS1 deficiency; severe combined immunodeficiency due to CTPS1 deficiency
Parent terms: is a autosomal recessive disease; is a severe combined immunodeficiency
Evidence codes: ISO sequence orthology

Genes annotated directly (1):
- Ctps1 (CTP synthase 1): ISO from OMIM; ISO from ClinVar PMID:17576681
